Organism: Homo sapiens
Source: ChEA3 tissue library, breast
Content: genes co-expressed with the factor in samples of this tissue

Co-expressed genes (300):
RP1-190J20.2, RP11-14J7.1, CTB-55P19.1, CTA-292E10.7, MRPS33P2, RP11-373N24.2, BMS1P19, DEFB114, RP11-1118M6.2, RP11-312B8.2, AP000619.5, AC107399.1, ARHGEF26, NDUFS6, RP6-14C6.3, RP13-362E11.3, RP11-123C21.2, AC090955.5, NIFKP7, RP1-69E11.3, YRDCP3, CTC-523E23.10, AC009977.1, EEF1A1P31, AC018512.1,
H3P36, LRRC37A14P, RP11-119F7.6, LYPD4, ANK3, OR52T1P, RP11-2J18.1, RPS26P52, EYA1, TBATA, SPATA17, EFCAB9, APOOP1, RP11-345J4.1, AC006509.7, SLC60A2P1, GJD2, ZNHIT1, MED19, RP5-994D16.11, EEF1DP7, RP13-93L13.2, RP11-59H7.1, AC074290.1, RP11-179A10.2,
MTND5P21, MT4, RPL36AP41, XAGE2, HMGB3P3, RP11-216N14.10, RP11-154D6.2, AC005752.10, SALL4, FAM25G, MRPS36P4, KRTAP3-1, DHRS2, TNRC6B, RP11-6B6.3, CTD-2299E8.1, RP11-534L6.3, MMAB, RPL22, RP5-928E24.4, RRH, AC073657.1, COL8A1, GAGE12B, RPS7P13,
TIMM8BP2, SCYL3, SRGAP1, PLD5, TMEM14DP, SPATA4, AC138744.2, AC015977.5, ATP5PF, OTOR, NEUROD1, RP11-486M3.2, GCNT4, RPS12P10, RP11-167P23.2, RP11-550C4.4, STPG1, RBM22P2, SLC2A4, CNOT7, RP11-361A23.2, RP11-158M2.6, RP11-528A10.2, HTATSF1P1, NDUFA3P6,
AC007365.4, SNRPD2P2, CTD-2062F14.2, TUBB4BP6, SCRG1, Z97634.3, ADIG, RPS23P8, RP11-24B13.2, MARCKSL1P2, CFAP53, CPEB1, SEZ6, RP11-561N12.6, ENDOU, RP11-428P16.3, TMEM256P1, SENP7, GAR1, LIPH, RP11-480O10.2, RP11-359M6.2, RP11-415D17.1, CDIN1, AC005786.3,
RPS26P5, PAQR8, RP11-475E11.9, FAM107A, RNF122, RP11-108K3.5, RRN3P3, ACVR2A, AC144568.4, AGBL2, APOOL, IER3, RPL36P16, FGF8, CTAG2, SLC3A1, DYNLT3P2, ROMO1, AC013470.8, IL12A, AC004386.4, SLC24A2, CSAG3, MICOS10, AC079199.2,
BCL11A, GCC1, RP3-499B10.3, UQCRH, INPP5F, RAPGEF4, TTPAL, RP11-478C6.4, HSPE1P5, RP11-563H6.1, RPL31P2, RPL36AP43, ZC3H8, RPS8, RP11-12K11.1, POP7, HSPE1, ARID3A, RHEBP3, RP11-234N17.1, RP11-447H19.4, RGS16, RP11-425L10.1, AC092933.3, SIX3,
CDH6, RP11-628J14.1, GTF2H5, MT1P3, AC079150.2, ZNF688, RP5-882O7.1, RP11-161H23.8, CCNI2, ZNF333, PTMAP2, DHX33, EDN2, CTD-2323K18.2, ITPA, CYCSP55, RP11-692N5.2, TIMM8B, RIT1, CTD-2218G20.1, RP11-283C24.2, OSBPL6, ZNF397, RP11-174N3.4, RP11-328L11.1,
SAG, KLHL30, RPL7P9, COLEC10, RP11-404K5.3, RP5-1009N12.1, ADD2, RP11-555K12.2, RPL6P27, MRPL24, CTB-1144G6.5, OR5AM1P, PRRT2, CTD-2057J6.2, CFAP251, RPL15P3, MIXL1, RPSAP69, BOLA3P3, ATP5F1AP2, ANP32D, NACA3P, RP11-502F1.2, UBXN6, SLC25A51P3,
KLHL34, BTBD7P1, SEPTIN7P4, LRRC4C, TRMT112P6, MTCO2P2, LAMTOR4, RP11-292B8.2, PLAG1, FAM184B, PIAS2, MT2P1, RPL35P4, GTF2A2, RP1-200G19.1, RP11-358L22.2, NDUFAF8, GDF7, RP4-569D19.5, RP11-57C19.6, RPS7P8, AF277315.13, SLC35G4, RP11-585K6.2, PET100,
SDF2L1, AC008850.3, RNF19BPY, ZNF285, RPS24P7, RP1-159A19.3, RPL41P2, RPL30P15, AC079767.3, MT1CP, MRPL36, BAP1, TTC19, NDUFB2, RP11-345J4.6, RP11-1042B17.1, MTND4P4, PDZD7, H3-3A, HMGB3P5, SLC30A7, RPL37P2, AC004980.9, ZBTB20, RP11-484L7.1,
RPSAP73, TCEAL6, MRPS18CP4, ESRRB, SLC4A1, RP11-463C8.5, RP1-181J22.1, HSPA4, SNRPFP1, IL5RA, RP11-363H12.1, RP11-449H3.1, RPL35P8, RPS7P4, RPL7P2, RPL34P27, RP11-569A2.2, C10orf67, CEMP1, RP11-730B22.1, RHD, UBL5P2, KRT18P3, RPL39P34, FFAR2

Transcription factor: KAT7 (lysine acetyltransferase 7)
